# renal tubule development

Organism: Macaca mulatta
Source: Gene Ontology annotations
Aspect: biological process
Evidence codes: IEA electronic annotation

The progression of the renal tubule over time from its formation to the mature form. A renal tubule is a tube that filters, re-absorbs and secretes substances to rid an organism of waste and to play a role in fluid homeostasis.

Genes annotated directly (2):
- PRICKLE1 (prickle planar cell polarity protein 1): involved in, IEA
- STAT1 (signal transducer and activator of transcription 1): involved in, IEA

Further genes annotated to more specific terms (39):
PAX8, WNT11, WT1, LHX1, KIF26B, NOG, GREM1, JAG1, UMOD, FOXD1, GATA3, HEYL, BMP4, CALB1, WNK4, OSR1, HES1, NOTCH1, MTSS1, LGR4, PAX2, SIX1, FGF1, KLHL3, HES5,
HNF1B, HS3ST3A1, IRX1, FGF2, PKD2, TFAP2B, DLL1, COL4A1, PKD1, SOX9, LOC114673061, IRX2, NOTCH2, IRX3

Identifier: GO:0061326
Parent terms: is a tube development; is a epithelium development; part of renal system development
Child terms with annotated genes: renal tubule morphogenesis (30); nephron tubule development (38)
